Organism: Rattus norvegicus
Source: Alliance of Genome Resources disease annotations
Further genes annotated only to more specific terms: 348
Evidence codes: IDA direct assay; IEA electronic annotation; IEP expression pattern

Associated genes (6):
- Cd40lg (CD40 ligand): implicated, IDA PMID:23820408
- F3 (coagulation factor III, tissue factor): marker via orthology, IEA based on F3 (Hsa)
- Gstp1 (glutathione S-transferase pi 1): marker, IEP PMID:22576464
- Idh1 (isocitrate dehydrogenase (NADP(+)) 1): implicated via orthology, IEA based on IDH1 (Hsa)
- Mir192 (microRNA 192): marker via orthology, IEA based on MIR192 (Hsa)
- Mir21 (microRNA 21): marker via orthology, IEA based on MIR21 (Hsa)

Disease: bile duct disease
A biliary tract disease located in one or more bile ducts.
Identifier: DOID:4138
Synonyms: bile duct diseases; bile duct disorder; disorder of bile duct
Parent terms: is a biliary tract disease
Child terms with annotated genes: Caroli syndrome (1); cholestasis (222); biliary atresia (17); common bile duct disease (11); fascioliasis (2); choledochal cyst (2); Bile Duct Neoplasms (139); cholangitis (17)
